Organism: Drosophila melanogaster
Source: ChIP-Atlas target genes
Method: ChIP-seq peaks within 1 kb of the transcription start site, averaged over public experiments; at most 1,000 genes are listed

Genes ranked by mean peak score (1000):
a, hui, CG1532, rho, sbm, bys, RpS6, pigs, RpS26, Pdcd4, cib, mfas, RpL24, CG16957, Shmt, CG3726, CG6330, Pka-R2, CG12128, ro, T48, glec, verm, CG13970, CG34136,
scyl, CG3036, SKIP, RpL30, unc-5, Pino, FASN1, mor, RpL37-1, RpL37A, Hel89B, Gdh, Akr1B, Wdr62, CG31674, RpL41, NaCP60E, plu, RpS18, PCNA, CG8908, Thor, CG11811, Sulf1, Syn1, CG7370,
CG2065, RpS27A, Ip259, CG42240, N, Vajk2, RpS9, CG33703, SMC1, Hsp68, Df31, sni, Trxr1, CG42305, CG17325, RpL7, Ripalpha, RpS12, Adk2, corn, CG8620, GlcAT-P, CG10953, stx, ras,
Gclm, CG17625, dmGlut, Cam, E(spl)mbeta-HLH, CG9171, RpL22, CG10598, RpL14, Nelf-E, Chd64, mts, Rack1, slf, Obp99b, ple, Nplp2, Pisd, Atg6, simj, RpS16, CG4294, Cys, CG8066, RpL18,
Neos, RpL36, Mybbp1A, Mp20, Fas2, Mhc, CG6966, chrb, sug, obst-E, eEF2, Dyrk2, kay, p, CG8036, Mkp3, CG13868, emc, jar, TwdlN, CG14207, mRpS21, Droj2, Pepck1, CG45087,
Baldspot, Meltrin, Xrp1, Sam-S, Nhe1, Hr38, Vps33B, Fur1, Mrp5, Myc, CG34398, RpS7, CG42788, Anp, PAN3, CG32486, CG10621, betaTub56D, CG7744, bmm, Tsp42Ee, Tsp42Ed, Tdrd3, tefu, Hsc70-4,
Trx2, CG12863, RpL31, CG12929, sn, eEF1alpha1, ERp60, RpL23A, sta, inc, Ubi-p5E, spg, Apc, RpS4, CG9673, CG4653, Ip6k, CG43066, CG13334, CG6785, CG6770, GstT4, Pect, CG16972, CG46385,
CG9521, aqz, stl, CycB, RpL3, CG6693, Svil, AOX1, RpS5a, Chchd2, RpL27A, esg, crb, CG5715, ImpL2, Hsp83, CG46460, CG14965, fok, Ddc, fau, CG45078, CG45076, RpS3A, Spec2,
RpL13A, Dph4, RpS10b, RpL34b, CG8132, CG34117, Gadd45, CG6503, CG34291, RpS11, l(1)G0469, Prp16, Pcl, Hsf, Adhr, Adh, Fst, Hsp26, Sxl, Reg-5, RpL36A, Megf8, Gclc, CG1575, CG14441,
CG14440, CG2017, Tpst, CG46311, GstD1, Lsd-2, cwo, Sf3b3, CG42553, bic, CG17574, Bcat, RpL4, BCAS2, RpS20, Gasp, Cpr51A, CG17271, CG8086, Oda, CCT5, CG14186, RpL6, CG5326, Cipc,
Nep2, alphaTub84B, Tailor, Swip-1, EMC5, RpS15, CG4927, kek4, RpLP1, RpL27, CG13690, Alas, RpS30, CG17104, RpL11, Mpcp2, CG43246, mld, jumu, Mtmr6, Act5C, cbt, Tctp, SdhC, CG31635,
caly, Lipt1, CG44242, CG42837, RpLP2, Paip2, Nacalpha, out, Usp47, DnaJ-1, CG13315, Dgk, CG32195, Pits, CG10383, CG10338, Hsp70Bc, CG8026, CG45085, CG13321, Vha68-2, RFeSP, Drep1, smash, msn,
RpL8, dnr1, gpp, Dmtn, stg, CG45544, CG14598, Sfp26Ad, Gpdh1, Hsc70-3, eIF1, RpL28, CG40198, RpL13, Dref, CG9281, CG15601, puc, CG4115, CG7272, Ubi-p63E, Sc2, stv, Eip75B, kdn,
RpLP0, CG7130, Vha13, Nup58, RpL32, CG7943, pyx, RpL23, CG33229, CG13531, CG15098, CG15083, Mlc2, RpS15Aa, Mrp4, CG15747, esc, RpS3, CG6908, Prx6c, hry, ast, S, Pgant5, CG9630,
CG5828, CG13784, VhaAC45, Gycbeta100B, Gnptab, mod(mdg4), Lac, Idh, sgl, whd, CG6345, CG18011, RpS29, Arc1, Gip, spin, Pgant2, Tis11, Sirup, Mical, CG7227, CG3909, pcs, Sgf29, RpL29,
RpL26, RhoGAP71E, CG7656, CG3902, atos, Smg6, drn, Reck, CG15279, l(1)G0320, RpS28b, Boot, aux, Snx27, CG31516, siz, CG6006, CG10581, RpS25, Cyt-c-p, CG4820, CG13731, CG43693, Gyg, CG44245,
RpL15, sli, RpL10Ab, CG5946, CG11597, nop5, RpS27, Nup37, TAF1B, Invadolysin, RpL9, Oat, Nup154, CG1572, hang, AnxB11, RpL35A, POLDIP2, Lrr47, Fatp1, Galphai, RpS19a, Rok, nuf, RpL10,
CG2865, Pdrg1, Pal1, Mef2, noc, Sesn, Mmp1, CG46429, CG10527, Had1, egl, CG13560, Gfat1, CG2765, gry, CG8745, CG32276, Lk6, Act57B, CG31637, Fib, CG3085, Karybeta3, Elovl7, CG43373,
MED15, CG4297, ringer, Hsp70Ab, Hsp70Aa, Hsp70Bb, CG1368, lbk, Nup93-1, Clic, CG10731, Pdi, Vha55, Snx3, CG11788, CG10444, Os-C, CD98hc, kel, Pdk, bnb, Cortactin, AnxB9, cic, neur,
pAbp, frm, Hr39, CG31626, CG30457, CG15482, Egfr, CG30289, Kr-h1, sit, Vha16-1, RpS23, sesB, CG11076, ATPsynbeta, CG30059, yellow-c, Fkbp14, Cyp6a9, Cyp6a20, cpx, Vajk3, vig, RpS8, GstE3,
CG15514, jvl, eff, Esyt2, Cftr, wupA, Socs36E, CG3847, CG17681, VhaPPA1-1, up, CG14132, mub, trn, bun, Mlp60A, blw, CG42260, ec, CG13705, Capr, NFAT, Gs1, Drak, CG13893,
rpr, Rm62, CG12054, ATPsynC, RpS21, CG3104, CG2991, bel, mbc, Nup98-96, brat, rdgBbeta, RpS2, Gbs-70E, CG43740, RapGAP1, Hsp60A, fray, Prx2, CG7694, Pfrx, Hsp27, Fatp3, CG4752, CG45063,
Cks30A, Cirl, CG8642, scaf, Cdc14, LanB1, Syx1A, spirit, Drp1, CG12065, CG10947, Snoo, SCaMC, CG7231, mod, krz, CG3609, CG15390, l(2)k10201, Non1, GlcT, CG5199, CG2921, Act87E, spen,
CG33635, Med, CycG, hoip, Pka-C1, Hml, tara, Prosap, Kap3, CG34348, promL, mew, aus, CG15742, CG33127, CG11911, Sirt1, Sap130, Hsp70Bbb, DnaJ-H, Atg1, Abl, CycB3, CG17746, Gale,
hppy, porin, Sobp, SmydA-3, sdk, Vti1b, Vha100-2, Acer, slim, Ttd14, RpS17, MTF-1, mRpS17, Unc-115a, Nop60B, CG5399, CG13046, mbl, CG6231, Lcp65Ag3, Cpr65Au, CG34033, CG1648, IM33, CG3604,
Cpr47Eg, sty, scrib, plum, CG13096, scu, Swt1, Ziz, Obp28a, Sar1, CG7465, CG18135, Cyp9b2, klar, Cndp2, dx, RpL7A, milt, fwd, RpL40, Drat, CG3702, Pym, kermit, Lpin,
CG12991, Ankle2, Bka, Pax, Yod1, CG15213, vari, CG9328, mim, CheB42c, pkaap, crp, CG31223, CG12290, Adss, babos, eIF3f1, Nrg, kuz, NKAIN, B4, tal-AA, tal-3A, tal-2A, tal-1A,
Rpn13, CtsL1, Hsp70Ba, Pep, Orp8, nmo, drongo, Pop4, p47, Tdg, Pur-alpha, Itpr, Elp6, TfIIA-S, SP1173, Pli, Dic1, CG18278, CG17141, Lcp65Ag2, Pex19, sigmar, l(2)dtl, form3, Cpr65Ec,
Gbeta76C, CG8765, Cad87A, CG31211, CG14990, CG14795, Faa, Prtl99C, CG42592, Atg16, MFS14, DPCoAC, Cbl, CG5180, Nedd4, CG42327, Ant2, CNMaR, CG3407, put, His4r, Eglp4, CG13622, Jhbp12, Jhbp6,
pyd, CG42340, CG3918, CG11151, mRpS6, Sarm, Cip4, CG10345, cu, LamC, BNIP3, rdx, drl, arr, sea, fabp, Nadk1a, tna, eIF2alpha, elm, Tret1-1, MED27, noi, mfrn, Vha26,
Gp93, Zip48C, RpL19, CG5346, CG3776, CG3630, CG9449, Gapdh2, CBP, tun, Frl, CG8249, CG13484, Sfxn1-3, Lasp, Dab, CG43954, Cpr78Cc, Traf6, GIIIspla2, dachs, CheA29a, lace, Plp, Or71a,
CG5953, wdp, Uba2, Cds, RpS14b, RpS14a, Dhdds, r-l, dmrt93B, CG10550, polo, CG3764, Oatp74D, CG6333, RpL5, CG17490, lawc, edl, Trf2, bero, sr, RpL39, Rap2l, CG9932, Nagk,
Mbs, Diap1, mge, CG17646, Prx6b, CG11825, CG32264, CAH2, Pgk, Bacc, lola, fs(1)N, DAAM, CG8003, CG42354, CG42353, CG32066, CG13060, CG13041, bves, Stt3A, CG6700, daw, Sgt, BicD,
InR, Taldo, LTV1, CG3735, CG13606, Dad, ctp, Delta, Cyp4e2, CkIalpha, CG3556, LRP1, CG14757, CG10600, Srrm1, CG13917, l(2)efl, drpr, CG5114, CG12643, His3.3B, Nuak, Men-b, CG6051, RpL18A,
MESR4, Gk2, xmas, pasi1, baz, Pez, Cpr, CG43102, yps, Sin3A, Amph, Fer2LCH, Fer1HCH, hpo, Dyb, DUBAI, CG15120, app, CG32100, ATP6AP2, fand, CG6191, CG45088, Vha44, Hmgs,
puml, TTLL12, Pu, CG4286, CG33939, CG33170, CG33169, bs, Pvr, RpS13, CSN8, CG4627, AQP, shn, FucT6, Atet, Spn, Ugt36D1, tinc, Alg1, VhaSFD, RYBP, nclb, csw, MESR3,
CG30016, CG30015, CG10211, mlt, Acbp3, Acbp2, Gdap2, pbl, RluA-1, CG8281, CG13492, dom, CG30394, RhoGAP15B, CG13001, MCU, ZnT63C, CNT2, CG14968, pst, Tm2, Sec63, Pgd, imd, Dp1,
CG9265, CG2218, CG15533, chb, Lst, AsnS, Indy, eas, Src64B, HDAC1, CG17839, RpS24, KrT95D, shg, cpa, mtd, Idgf4, raskol, CG8173, Echs1, ScsbetaA, chinmo, Tig, Fic, Mal-A4,
Mal-A3, Cyp12a4, CG13192, CG15515, Sil1, AcCoAS, cyst, Lrch, CLIP-190, Nnk, VhaM9.7-b, Hsp67Bc, Hsp22, COX8, CG4456, Cyt-c-d, CG6999, CG31808, CCT2, ken, Jupiter, IP3K2, CG14710, raw, sax,
Nop17l, Cdep, P5CDh1, GstO2, CG3638, CG14563, CG44325, Unc-76, CG16903, cact, Rrp40, Eno, peb, exex, Ten-m, Pcyt1, Khc-73, CG32313, CG16758, CG13722, RpL35, Rab18, ps, CG9875

Factor: TfIIFalpha (Transcription factor IIFalpha)
